# Small Head

Organism: Homo sapiens
Source: Harmonizome dataset DisGeNET Gene-Phenotype Associations
Set type: phenotype
Association: gene-phenotype associations curated from genetic association studies
Measurement: genetic association by data aggregation from genome-wide association and other genetic association studies

Genes (11):
CDK10, PIGW, EEF1A2, PIGV, PIGY, PGAP3, PIGL, PGAP2, TUBA1A, PIGO, PIGP

Link: https://www.disgenet.org/browser/0/1/0/C0424688
